THZ1
Homo sapiens, Probes & Drugs

Targets (27):
- CCNA2 (cyclin A2): biochemical pActivity 6.26
- CCNB1 (cyclin B1): biochemical pActivity 6.26
- CCNH (cyclin H): biochemical pActivity 6.62
- CCNK (cyclin K): biochemical pActivity 6.2
- CCNT1 (cyclin T1): biochemical pActivity 5.9
- CDK1 (cyclin dependent kinase 1): biochemical pActivity 6.26
- CDK12 (cyclin dependent kinase 12): biochemical pActivity 6.06
- CDK13 (cyclin dependent kinase 13): biochemical pActivity 6.2
- CDK2 (cyclin dependent kinase 2): biochemical pActivity 6.26
- CDK5 (cyclin dependent kinase 5): biochemical pActivity 6.26
- CDK5R1 (cyclin dependent kinase 5 regulatory subunit 1): biochemical pActivity 6.26
- CDK7 (cyclin dependent kinase 7): biochemical pActivity 6.62
- CDK9 (cyclin dependent kinase 9): biochemical pActivity 5.9
- FLT3 (fms related receptor tyrosine kinase 3): inhibitor; biochemical pActivity 5.88
- FLT4 (fms related receptor tyrosine kinase 4): inhibitor; biochemical pActivity 6.04
- IGF1R (insulin like growth factor 1 receptor): inhibitor
- INSR (insulin receptor): inhibitor
- MAP3K11 (mitogen-activated protein kinase kinase kinase 11): inhibitor; biochemical pActivity 6.13
- MAPK8 (mitogen-activated protein kinase 8): inhibitor; biochemical pActivity 6.26
- MAPK9 (mitogen-activated protein kinase 9): biochemical pActivity 6.26
- MNAT1 (MNAT1 component of CDK activating kinase): biochemical pActivity 6.62
- PRKCA (protein kinase C alpha): inhibitor; biochemical pActivity 6.72
- PRKCB (protein kinase C beta): inhibitor; biochemical pActivity 6.14
- RET (ret proto-oncogene): inhibitor; biochemical pActivity 6.04
- STRADA (STE20 related adaptor alpha): inhibitor; biochemical pActivity 5.62
- TBK1 (TANK binding kinase 1): inhibitor
- TYK2 (tyrosine kinase 2): inhibitor
